Organism: Caenorhabditis elegans
Source: WormEnrichr library GO Biological Process AutoRIF
Set type: genes linked to the term through PubMed papers that mention both

Genes (45):
- gpr-1 (G-protein regulator 1)
- zen-4 (Kinesin-like protein)
- zyg-9 (Zygote defective protein 9)
- mei-2 (Meiotic spindle formation protein 2)
- spd-1 (Protein regulator of cytokinesis 1)
- cdk-11.1 (Cyclin-dependent kinase 11.1)
- plk-1 (Serine/threonine-protein kinase plk-1)
- rsa-2 (Regulator of spindle assembly protein 2)
- aspm-1 (Calponin-homology (CH) domain-containing protein)
- dnc-2 (putative dynactin subunit 2)
- sax-1 (Serine/threonine-protein kinase sax-1)
- klp-16 (Kinesin motor domain-containing protein)
- smc-4 (Structural maintenance of chromosomes protein 4)
- ran-1 (GTP-binding nuclear protein ran-1)
- klp-19 (Kinesin-like protein klp-19)
- zyg-1 (putative serine/threonine-protein kinase zyg-1)
- nmy-2 (Myosin-11)
- mel-28 (Protein mel-28)
- air-2 (Aurora/IPL1-related protein kinase 2)
- sun-1 (Sun domain-containing protein 1)
- sas-6 (Spindle assembly abnormal protein 6)
- sas-5 (Spindle assembly abnormal protein 5)
- sas-4 (Spindle assembly abnormal protein 4)
- zyg-8 (Serine/threonine-protein kinase zyg-8)
- cmd-1 (Calmodulin;EF-hand domain-containing protein)
- saps-1 (Serine/threonine-protein phosphatase 6 regulatory subunit)
- bir-1 (Chromosomal passenger complex protein bir-1)
- mei-1 (Meiotic spindle formation protein mei-1)
- txl-1 (Thioredoxin-like protein)
- spd-5 (Spindle-defective protein 5)
- klp-15 (Kinesin motor domain-containing protein)
- him-3 (HORMA domain-containing protein)
- F46C5.9 (WD_REPEATS_REGION domain-containing protein)
- hcp-1 (HoloCentric chromosome binding Protein)
- txdc-9 (Thioredoxin domain-containing protein 9)
- klp-18 (Kinesin motor domain-containing protein)
- mix-1 (Mitotic chromosome and X-chromosome-associated protein mix-1)
- mes-1 (Protein mes-1)
- san-1 (BUB1 N-terminal domain-containing protein)
- lin-5 (Spindle apparatus protein lin-5)
- rsa-1 (Serine/threonine-protein phosphatase 2A regulatory subunit rsa-1)
- pph-6 (Serine/threonine-protein phosphatase 6 catalytic subunit)
- him-10 (Kinetochore protein Nuf2 homolog)
- zyg-12 (Zygote defective protein 12)
- spd-2 (Spindle-defective protein 2)

Gene set: mitotic spindle organization (GO:0007052)
